Organism: Saccharomyces cerevisiae S288C
Source: Gene Ontology annotations
Aspect: biological process
Evidence codes: IMP mutant phenotype

Genes annotated directly (1):
- ISW1 (chromatin-remodeling ATPase ISW1): involved in, IMP (part of negative regulation of IRE1-mediated unfolded protein response) PMID:36284099

GO term: negative regulation of RNA export from nucleus
Any process that stops, prevents, or reduces the frequency, rate or extent of the directed movement of RNA from the nucleus into the cytoplasm.
Identifier: GO:0046832
Synonyms: down regulation of RNA export from nucleus; down-regulation of RNA export from nucleus; downregulation of RNA export from nucleus; negative regulation of RNA export from cell nucleus; negative regulation of RNA export out of nucleus; negative regulation of RNA transport from nucleus to cytoplasm
Parent terms: is a negative regulation of nucleobase-containing compound transport; is a negative regulation of nucleocytoplasmic transport; is a regulation of RNA export from nucleus
Regulates: negatively regulates RNA export from nucleus
